diastrophic dysplasia
Homo sapiens, Rat Genome Database disease ontology annotations

An osteochondrodysplasia that has material basis in abnormal cartilage development due to mutations in the SLC26A2 gene which results in short limb dwarfism.

Identifier: DOID:14687
Synonyms: DD; Diastrophic dwarfism; DTD; SULFATE TRANSPORTER-RELATED OSTEOCHONDRODYSPLASIA
Parent terms: is a autosomal recessive disease; is a osteochondrodysplasia; is a Dwarfism
Evidence codes: EXP inferred from experiment; IAGP association of genotype and phenotype; ISO sequence orthology; ISS sequence or structural similarity

Genes annotated directly (2):
- SLC26A2 (solute carrier family 26 member 2): EXP from CTD; IAGP from ClinVar; IAGP from OMIM; 14 more
- DYNC2H1 (dynein cytoplasmic 2 heavy chain 1): IAGP from ClinVar PMID:25741868
